# UAAGACU

Organism: Rattus norvegicus
Source: miEAA, miRBase Seed family mature

microRNAs (1):
- rno-miR-499-5p
